# AINR

Organism: Caenorhabditis elegans
Source: Alliance of Genome Resources curated wild-type expression

Ring interneuron

Genes expressed here (47):
- cam-1 (Tyrosine-protein kinase receptor cam-1): (Nematoda Life Stage, in situ reporter) PMID:10556063
- ceh-10 (Homeobox protein ceh-10): (Nematoda Life Stage, in situ reporter) PMID:7789259
- ceh-100 (Homeobox domain-containing protein): (L4 larva Ce, expression assay) PMID:32814896
- ceh-18 (Homeobox protein ceh-18;POU domain protein): (L4 larva Ce, in situ reporter) PMID:32814896
- ceh-21 (Homeobox protein ceh-21): (L4 larva Ce, in situ reporter) PMID:32814896
- ceh-30 (Homeobox protein ceh-30): (L4 larva Ce, in situ reporter) PMID:32814896
- ceh-38 (Homeobox protein ceh-38;One cut domain family member): (L4 larva Ce, in situ reporter) PMID:32814896
- ceh-39 (Homeobox protein ceh-39): (L4 larva Ce, in situ reporter) PMID:32814896
- ceh-41 (Homeobox domain-containing protein): (L4 larva Ce, in situ reporter) PMID:32814896
- ceh-44 (Homeobox protein cut-like ceh-44): (L4 larva Ce, expression assay) PMID:32814896
- ceh-48 (One cut domain family member): (L4 larva Ce, in situ reporter) PMID:32814896
- ceh-58 (Homeobox domain-containing protein): (L4 larva Ce, expression assay) PMID:32814896
- ceh-74 (Homeobox domain-containing protein): (L4 larva Ce, in situ reporter) PMID:32814896
- ceh-82 (Homeobox domain-containing protein): (L4 larva Ce, in situ reporter) PMID:32814896
- ceh-88 (Homeobox domain-containing protein): (L4 larva Ce, in situ reporter) PMID:32814896
- ceh-89 (Homeodomain-only protein): (L4 larva Ce, expression assay) PMID:32814896
- che-7 (Innexin): (Nematoda Life Stage, in situ reporter) PMID:19621339
- cho-1 (High-affinity choline transporter 1): (Nematoda Life Stage, in situ reporter) PMID:33378642; (Nematoda Life Stage, in situ reporter) PMID:26705699
- exc-7 (RRM domain-containing protein): (newly molted young adult hermaphrodite Ce, expression assay) PMID:32550450
- flp-19 (WANQVRF-amide): (Nematoda Life Stage, in situ reporter) PMID:15236235; (Nematoda Life Stage, in situ reporter) PMID:33378642
- grk-2 (G protein-coupled receptor kinase 2): (Nematoda Life Stage, in situ reporter) PMID:28968387
- ins-1 (Insulin-like peptide INSL5): (Nematoda Life Stage, in situ reporter) PMID:35017611
- inx-17 (Innexin-17): (Nematoda Life Stage, in situ reporter) PMID:19621339
- inx-8 (Innexin-8): (Nematoda Life Stage, in situ reporter) PMID:19621339
- lgc-38 (Gamma-aminobutyric acid receptor subunit beta): (Nematoda Life Stage, in situ reporter) PMID:27740909
- lin-41 (Protein lin-41): (Nematoda Life Stage, expression assay) PMID:35622497
- mbr-1 (Mblk-1-related factor 1): (Nematoda Life Stage, in situ reporter) PMID:33378642; (Nematoda Life Stage, in situ reporter) PMID:16139210
- ncam-1 (NCAM (neural cell adhesion molecule) homolog): (Nematoda Life Stage, in situ reporter) PMID:19341471
- nhr-67 (Nuclear hormone receptor family member nhr-67): (Nematoda Life Stage, in situ reporter) PMID:19641012
- nlp-3 (Neuropeptide-Like Protein): (Nematoda Life Stage, in situ reporter) PMID:30677018
- rig-1 (neuRonal IGCAM): (Nematoda Life Stage, in situ reporter) PMID:19341471
- sox-2 (HMG box domain-containing protein;Transcription factor sox-2): (Nematoda Life Stage, RNA in situ) PMID:26153233; (Nematoda Life Stage, in situ reporter) PMID:26341465
- srg-14 (Serpentine receptor class gamma-14): (Nematoda Life Stage, in situ reporter) PMID:29293491
- srh-277 (Serpentine Receptor, class H): (Nematoda Life Stage, in situ reporter) PMID:29293491
- syg-1 (Ig-like domain-containing protein;Synaptogenesis protein syg-1): (Nematoda Life Stage, in situ reporter) PMID:19341471
- tab-1 (Homeobox domain-containing protein): (L4 larva Ce, expression assay) PMID:32814896
- ttx-3 (LIM/homeobox protein ttx-3): (Nematoda Life Stage, in situ reporter) PMID:24353061; (L4 larva Ce, expression assay) PMID:32814896
- unc-103 (Cyclic nucleotide-binding domain-containing protein;Potassium voltage-gated channel unc-103): (Nematoda Life Stage, in situ reporter) PMID:16399684; (Nematoda Life Stage, in situ reporter) PMID:12684455
- unc-17 (Vesicular acetylcholine transporter unc-17): (Nematoda Life Stage, in situ reporter) PMID:26705699
- unc-42 (Homeobox protein unc-42): (Nematoda Life Stage, immunohistochemistry) PMID:10207148
- unc-47 (Vesicular GABA transporter): (Nematoda Life Stage, in situ reporter) PMID:27740909
- unc-7 (Innexin;Innexin unc-7): (Nematoda Life Stage, in situ reporter) PMID:19621339
- unc-8 (Degenerin unc-8): (Nematoda Life Stage, in situ reporter) PMID:33378642
- unc-9 (Innexin;Innexin unc-9): (Nematoda Life Stage, in situ reporter) PMID:19621339
- wrk-1 (Ig-like domain-containing protein): (Nematoda Life Stage, in situ reporter) PMID:19341471
- xdh-1 (xanthine dehydrogenase): (Nematoda Life Stage, in situ reporter) PMID:32009302
- zag-1 (Zinc finger E-box-binding homeobox protein zag-1): (Nematoda Life Stage, in situ reporter) PMID:30291162; (L4 larva Ce, in situ reporter) PMID:32814896

Identifier: WBbt:0003965
Parent terms: is a lateral ganglion right neuron; is a head neuron; is a AIN; is a embryonic cell
